Scapanus townsendii: curated Gene Ontology annotations
Source: UniProt-GOA
Evidence codes: ISS sequence or structural similarity

mitochondrial inner membrane (cellular component, GO:0005743)
- MT-CYB (Cytochrome b): located in, ISS
